DNA secondary structure binding (GO:0000217)
Drosophila melanogaster, FlyEnrichr library GO Molecular Function 2018

Set type: genes annotated to a Gene Ontology molecular function

Genes (10):
- RecQ4 (RecQ4 helicase)
- Msh6 (Msh6)
- Gen (XPG-like endonuclease)
- mus201 (mutagen-sensitive 201)
- spn-D (spindle D)
- Blm (Bloom syndrome helicase)
- spel1 (spellchecker1)
- Mnn1 (Menin 1)
- spn-A (spindle A)
- Top2 (Topoisomerase 2)
